Gene set: Angiofibroma
Species: Homo sapiens
Database: Harmonizome dataset DisGeNET Gene-Disease Associations
Link: https://www.disgenet.org/browser/0/1/0/C0206731
Set type: disease
Association: gene-disease associations curated from genetic association studies
Measurement: genetic association by data aggregation from genome-wide association and other genetic association studies

Genes (44):
- CTNNB1 (catenin beta 1)
- AURKA (aurora kinase A)
- IGF2 (insulin like growth factor 2)
- STAT6 (signal transducer and activator of transcription 6)
- SPARC (secreted protein acidic and cysteine rich)
- MMP9 (matrix metallopeptidase 9)
- FOXO4 (forkhead box O4)
- MYC (MYC proto-oncogene, bHLH transcription factor)
- HRAS (HRas proto-oncogene, GTPase)
- CDKN2C (cyclin dependent kinase inhibitor 2C)
- ABL1 (ABL proto-oncogene 1, non-receptor tyrosine kinase)
- MTOR (mechanistic target of rapamycin kinase)
- CDKN1B (cyclin dependent kinase inhibitor 1B)
- GSTM1 (glutathione S-transferase mu 1)
- RPS6 (ribosomal protein S6)
- TIMP2 (TIMP metallopeptidase inhibitor 2)
- CDKN2B (cyclin dependent kinase inhibitor 2B)
- VCAN (versican)
- CCL2 (C-C motif chemokine ligand 2)
- MLH1 (mutL homolog 1)
- S100A7 (S100 calcium binding protein A7)
- P4HA2 (prolyl 4-hydroxylase subunit alpha 2)
- ACAN (aggrecan)
- MDM2 (MDM2 proto-oncogene)
- TIMP1 (TIMP metallopeptidase inhibitor 1)
- ERBB2 (erb-b2 receptor tyrosine kinase 2)
- CIC (capicua transcriptional repressor)
- EREG (epiregulin)
- CCN2 (cellular communication network factor 2)
- MEN1 (menin 1)
- TBCK (TBC1 domain containing kinase)
- LHCGR (luteinizing hormone/choriogonadotropin receptor)
- TSC1 (TSC complex subunit 1)
- AHRR (aryl hydrocarbon receptor repressor)
- CDKN1A (cyclin dependent kinase inhibitor 1A)
- AXIN2 (axin 2)
- DCN (decorin)
- TSC2 (TSC complex subunit 2)
- NCOA2 (nuclear receptor coactivator 2)
- TP53 (tumor protein p53)
- EGF (epidermal growth factor)
- MED12 (mediator complex subunit 12)
- FOLH1 (folate hydrolase 1)
- AHR (aryl hydrocarbon receptor)
